# interleukin-6 receptor complex

Organism: Homo sapiens
Source: Enrichr library Jensen COMPARTMENTS
Set type: proteins located in a subcellular compartment
Resource: http://compartments.jensenlab.org/

Genes (57):
- GNGT1 (G protein subunit gamma transducin 1)
- MC3R (melanocortin 3 receptor)
- IL27 (interleukin 27)
- IL6 (interleukin 6)
- ZPR1 (ZPR1 zinc finger)
- CNTN5 (contactin 5)
- ADGRE5 (adhesion G protein-coupled receptor E5)
- CD19 (CD19 molecule)
- IL6ST (interleukin 6 cytokine family signal transducer)
- B2M (beta-2-microglobulin)
- ITGAE (integrin subunit alpha E)
- KLK2 (kallikrein related peptidase 2)
- SOCS3 (suppressor of cytokine signaling 3)
- TNFSF11 (TNF superfamily member 11)
- VIL1 (villin 1)
- JUNB (JunB proto-oncogene, AP-1 transcription factor subunit)
- OSM (oncostatin M)
- SELE (selectin E)
- RND3 (Rho family GTPase 3)
- LIF (LIF interleukin 6 family cytokine)
- IL32 (interleukin 32)
- HP (haptoglobin)
- NRBP2 (nuclear receptor binding protein 2)
- LIFR (LIF receptor subunit alpha)
- CD5 (CD5 molecule)
- TNFRSF1A (TNF receptor superfamily member 1A)
- TNF (tumor necrosis factor)
- STAT1 (signal transducer and activator of transcription 1)
- THPO (thrombopoietin)
- IL1B (interleukin 1 beta)
- VTCN1 (V-set domain containing T cell activation inhibitor 1)
- SUCLG1 (succinate-CoA ligase GDP/ADP-forming subunit alpha)
- GPX7 (glutathione peroxidase 7)
- TRIAP1 (TP53 regulated inhibitor of apoptosis 1)
- MMP17 (matrix metallopeptidase 17)
- NKX3-1 (NK3 homeobox 1)
- ACOT1 (acyl-CoA thioesterase 1)
- MAFB (MAF bZIP transcription factor B)
- CD38 (CD38 molecule)
- PSMC6 (proteasome 26S subunit, ATPase 6)
- PTPN11 (protein tyrosine phosphatase non-receptor type 11)
- SELL (selectin L)
- CTSS (cathepsin S)
- STAT3 (signal transducer and activator of transcription 3)
- IL6R (interleukin 6 receptor)
- IRF1 (interferon regulatory factor 1)
- IL1RN (interleukin 1 receptor antagonist)
- UBE2Z (ubiquitin conjugating enzyme E2 Z)
- CRP (C-reactive protein)
- ADAM17 (ADAM metallopeptidase domain 17)
- EBI3 (Epstein-Barr virus induced 3)
- CLCN4 (Cl-/H+ antiporter 4)
- CNTFR (ciliary neurotrophic factor receptor)
- MYOM2 (myomesin 2)
- IL12B (interleukin 12B)
- PSRC1 (proline and serine rich coiled-coil 1)
- SERPINH1 (serpin family H member 1)
